# penetration of cumulus oophorus

Organism: Mus musculus
Source: Gene Ontology annotations
Aspect: biological process
Evidence codes: IMP mutant phenotype

The infiltration by sperm of the cumulus oophorus to reach the oocyte. The process involves digestive enzymes from a modified lysosome called the acrosome, situated at the head of the sperm.

Genes annotated directly (1):
- Pithd1 (PITH (C-terminal proteasome-interacting domain of thioredoxin-like) domain containing 1): acts upstream of or within, IMP PMID:31915251

Identifier: GO:0061956
Synonyms: penetration of cumulus cells layer; penetration of cumulus mass
Parent terms: is a multicellular organismal reproductive process; part of single fertilization
